4930519G04Rik
Mus musculus, miEAA, miRTarBase mature

microRNAs (9):
mmu-miR-10a-5p, mmu-miR-10b-5p, mmu-miR-1199-5p, mmu-miR-298-5p, mmu-miR-339-5p, mmu-miR-363-5p, mmu-miR-706, mmu-miR-709, mmu-miR-876-5p
